PMC7042390 F9
Homo sapiens, Enrichr library PFOCR Pathways 2023

Study: PMC7042390
Set type: genes read from a pathway figure of a published paper
Resource: https://pfocr.wikipathways.org/

Genes (20):
MAPK9, FZD9, GSK3B, WNT1, LRP5, NLK, FZD1, WNT11, FZD6, WNT10A, WNT7A, WNT7B, LRP6, APC, WNT6, WNT9A, WNT4, MAPK8, WNT10B, MAPK10
